Organism: Homo sapiens
Source: Harmonizome dataset GeneSigDB Published Gene Signatures
Set type: PubMedID
Association: gene-PubMedID associations by PubMedID of publication reporting gene signature
Measurement: association by data aggregation

Genes (17):
TKT, CBR3, SPON2, ATP6V0A4, ADH7, ME1, GPX2, ALDH3A1, PCSK6, GADD45B, UCHL1, AKR1C3, IL4R, CX3CL1, CYP1B1, NQO1, PIR

Gene set: 17115125-SuppTable5
Study: PMID:17115125
Link: http://genesigdb.org/genesigdb/signaturedetail.jsp?signatureId=17115125-SuppTable5
